TRAPPII protein complex
Xenopus laevis, Gene Ontology annotations

A complex that mediates intra-Golgi traffic, Golgi exit, endosome-to-Golgi traffic, and the trafficking of autophagy proteins from Golgi to the phagophore assembly site. Binds to a component of the COPI coat. In yeast it includes the following subunits: Bet3 (as homodimer), Bet5, Tca17, Trs20, Trs23, Trs31, Trs33, Trs65, Trs120, Trs130. The whole complex is thought to dimerize with itself.

Identifier: GO:1990071
Parent terms: is a TRAPP complex; part of endosome; part of Golgi apparatus
Aspect: cellular component
Evidence codes: IEA electronic annotation

Genes annotated directly (2):
- trappc10.L (trafficking protein particle complex subunit 10 L homeolog): part of, IEA
- trappc10.S (trafficking protein particle complex subunit 10 S homeolog): part of, IEA
